Drug targets in DrugBank (Homo sapiens), drug, status and target genes

(3AS,4R,9BR)-4-(4-HYDROXYPHENYL)-6-(METHOXYMETHYL)-1,2,3,3A,4,9B-HEXAHYDROCYCLOPENTA[C]CHROMEN-8-OL (experimental): ESR1, ESR2
1-(5-TERT-BUTYL-1,3,4-OXADIAZOL-2-YL)-2-(METHYLAMINO)ETHANONE (experimental): ESR1
1-[4-(Octahydro-Pyrido[1,2-a]Pyrazin-2-Yl)-Phenyl]-2-Phenyl-1,2,3,4-Tetrahydro-Isoquinolin-6-Ol (experimental): ESR1
2-(4-HYDROXY-PHENYL)BENZOFURAN-5-OL (experimental): ESR1, ESR2
2-Methoxy-6-{(E)-[(4-methylphenyl)imino]methyl}phenol (experimental): ESR1, ESR2
2-Phenyl-1-[4-(2-Piperidin-1-Yl-Ethoxy)-Phenyl]-1,2,3,4-Tetrahydro-Isoquinolin-6-Ol (experimental): ESR1
AP1081 (status not stated): ESR1
AZD-9496 (status not stated): ESR1
Acolbifene (status not stated): ESR1
Androstenediol (experimental, illicit): ESR1, ESR2
Arzoxifene (approved): ESR1, ESR2
Bazedoxifene (approved): ESR1, ESR2
Benzophenone (experimental): ESR1, ESR2
CHF 4227 (status not stated): ESR1, ESR2
Camizestrant (status not stated): ESR1
Chlorotrianisene (withdrawn): ESR1
Compound 18 (experimental): ESR1
Compound 19 (experimental): ESR1, PTPN1
Compound 4-D (experimental): ESR1
Conjugated estrogens (approved): ESR1, ESR2
Cyclofenil (experimental): ESR1
Droloxifene (status not stated): ESR1
Elacestrant (approved): ESR1
Enclomiphene (status not stated): ESR1
Erteberel (experimental): ESR1, ESR2
Estetrol (approved): ESR1, ESR2
Estrone sulfate (approved): ESR1, ESR2
Fluoroestradiol F-18 (approved): ESR1, ESR2
Fulvestrant (approved): ESR1
GDC-0810 (status not stated): ESR1
GTX-758 (status not stated): ESR1
Giredestrant (status not stated): ESR1
ICI-164384 (experimental): ESR1, ESR2
Icaritin (status not stated): ESR1
Imlunestrant (status not stated): ESR1
Mestranol (approved): ESR1
Methyltestosterone (approved): ESR1, AR
N-[(1R)-3-(4-HYDROXYPHENYL)-1-METHYLPROPYL]-2-(2-PHENYL-1H-INDOL-3-YL)ACETAMIDE (experimental): ESR1
NP-50301 (status not stated): ESR1
Nomegestrol acetate (approved): ESR1
